# COPI vesicle coat

Organism: Candida albicans SC5314
Source: Gene Ontology annotations
Aspect: cellular component
Evidence codes: IBA biological aspect of ancestor

One of two multimeric complexes that forms a membrane vesicle coat. The mammalian COPI subunits are called alpha-, beta-, beta'-, gamma-, delta-, epsilon- and zeta-COP. Vesicles with COPI coats are found associated with Golgi membranes at steady state.

Genes annotated directly: part of, IBA (7):
- CAALFM_C301720CA (coatomer subunit alpha)
- SEC21 (coatomer subunit gamma)
- SEC27 (coatomer subunit beta')
- SEC26 (coatomer subunit beta)
- RET2 (coatomer subunit delta)
- CAALFM_CR03600CA (coatomer subunit zeta)
- CAALFM_C500080CA (coatomer subunit epsilon)

Identifier: GO:0030126
Synonyms: coatomer
Parent terms: is a vesicle coat; part of Golgi apparatus; part of COPI-coated vesicle membrane
